Organism: Homo sapiens
Source: Harmonizome dataset Pathway Commons Protein-Protein Interactions
Set type: interacting protein
Association: protein-protein associations from low-throughput or high-throughput protein-protein interaction data
Measurement: association by data aggregation

Genes (231):
GTF3C4 BRD2 MCM2 ELL MYC EDF1 BRF2 TRAM2 FOXA2 TAF12 TAF13 AFF1 TAF15 GTF2F2 FATE1 ZNF76 JUND TAF8 PSMC2 SIRT1 EP300 POLR1E TBPL1 MTA3 PAX3
GTF2E2 HMGB1 TAF1B CXXC1 MED1 DRAP1 NFYB UHRF2 TAF1D NCOA3 HNRNPK MED8 GTF2A2 CCNT1 BMI1 REST MED23 AHR MED27 HDAC2 TAF10 USP7 MED20 USP11 MED21
NFKBIB BRF1 JUN GATAD2A CCNT2 GTF2A1L GTF3C5 MED25 TFDP1 IPO5 POU2F1 RUVBL1 NCOA6 MED17 PAX6 MEF2A GTF3C2 JMY HSF1 EAF2 E2F1 TAF6 HEXIM1 SNAPC2 TAF4B
SETD7 UBE2I UBC MTA2 MED26 MED13L PIAS1 CSNK2A1 TAF4 SUPT3H KAT2A TAF11 GTF2E1 PPAN ELAVL1 SUB1 HDAC1 MED16 MED12 MKX MTA1 MED10 POLR3C CREG1 ELF3
RRN3 CREBBP DR1 SNAPC4 MUC1 SP1 SMARCA2 POLR2E CPSF3 TAF1 TRIP4 SNAPC1 ERCC1 AR ABT1 LARP7 ATXN7 CHD1 GTF2F1 EHMT2 DHX9 CSNK2B TAF3 RING1 CDK19
ING2 UBTF FOXA1 HAP1 CSNK2A2 TCEA1 POLR1A TAF9B FOS SPI1 GATAD2B MDM2 E2F2 GNB2 GLI2 REL MED4 CPSF1 ESR1 POLR2A POU3F2 SET SPIB BAX RRP15
POLR3F MLLT3 CBX8 NCOA1 SIN3A AFF4 CBX5 ELL3 PIAS3 RUVBL2 CREM KDM5A YWHAE BPTF PSME3 TAF5 ING1 KLF5 SMARCA4 CDK9 IKZF1 GNG12 TAF2 POLR1G HTT
POLR1B TRRAP CHD3 CHD4 RELA CITED2 TTF1 TAF7 TAF7L BCL3 POLR1C WDR62 ATF4 FOXF2 PHF8 HNF4A BTAF1 CAND2 PAX5 TAF1L CTBP1 MBD3 POU2F2 TEAD1 RB1
POLR1F COL26A1 DDX5 PCGF2 RNF4 NR3C1 MSX1 U2AF2 RBBP4 GTF3C3 NFYC GTF2H4 TCF12 RBBP7 ELL2 GTF2B TAF1C CPSF2 KAT2B TFDP2 TP53 ERCC6 CENPB CDK8 RXRA
EAF1 GTF2A1 E2F3 MED14 TAF1A TAF9

Set: TBP
TATA box binding protein. Initiation of transcription by RNA polymerase II requires the activities of more than 70 polypeptides. The protein that coordinates these activities is transcription factor IID (TFIID), which binds to the core promoter to position the polymerase properly, serves as the scaffold for assembly of the remainder of the transcription complex, and acts as a channel for regulatory signals. TFIID is composed of the TATA-binding protein (TBP) and a group of evolutionarily conserved proteins known as TBP-associated factors or TAFs. TAFs may participate in basal transcription, serve as coactivators, function in promoter recognition or modify general transcription factors (GTFs) to facilitate complex assembly and transcription initiation. This gene encodes TBP, the TATA-binding protein. A distinctive feature of TBP is a long string of glutamines in the N-terminus. This region of the protein modulates the DNA binding activity of the C terminus, and modulation of DNA binding affects the rate of transcription complex formation and initiation of transcription. The number of CAG repeats encoding the polyglutamine tract is usually 32-39, and expansion of the number of repeats increases the length of the polyglutamine string and is associated with spinocerebellar ataxia 17, a neurodegenerative disorder classified as a polyglutamine disease. Two transcript variants encoding different isoforms have been found for this gene. [provided by RefSeq, Feb 2010] (NCBI Entrez Gene Database, 6908)
Link: http://www.ncbi.nlm.nih.gov/gene/6908
